Organism: Homo sapiens
Source: Human Protein Atlas

Genes (237):
RAB24, SCYL1, CAMP, CALB1, RAB11FIP1, GMIP, LYSMD2, HOOK3, HGSNAT, BRI3, KIF1B, SLC48A1, FAM168A, RHOG, GCC1, ARID1A, PRMT2IP, DDIAS, JPT1, ADGRE5, F5, ZNG1F, RAB20, KDM4B, GBGT1,
ARSA, BIN3, TACSTD2, ITPK1, ATG7, KMT2C, ENSG00000260861, TMEM234, PLXNC1, HS1BP3, EXOC8, RHOT1, RHOB, TOP3A, CBL, PER1, TIRAP, MAST3, UNKL, LAMP2, CYRIA, BCORL1, PHKA2, DVL3, RAB1B,
GIT2, ARHGAP30, ANXA9, NPHP3, RALY, ACTN4, CIMAP1B, INAFM1, PSRC1, SPINT1, U2AF2, TNNC2, CPNE1, ERLIN1, IMPDH1, ZC3H10, RAB11FIP4, CAMKK1, NBPF10, TCF25, MED25, DYM, SENP6, ATG10, TSC22D2,
SCLT1, SETD1B, FRMD8, ESRRA, ZNF687, BRMS1, TMEM79, ABHD2, ACOT8, NOM1, ZNF93, SLC43A2, GAS7, ARF3, TRAPPC8, CPQ, LYSET, GPALPP1, VPS37C, NFKBID, SIRPB1, PRR13, NEU3, MED18, ZC3H12A,
ACP3, SHISA5, MT-CO1, RPRD1B, OSGEP, KRAS, CBX1, DCUN1D1, NRGN, MAP2K7, DEF8, ERCC6, EXTL3, IPMK, PPP1CC, JAML, EHD1, CDKL5, PICALM, ENTPD1, VPS18, TMEM127, RARA, POLD3, B4GALT5,
OTUD5, ENSG00000289690, BSG, SMS, ELMO1, UBE2M, NCF2, GNAI2, ZNG1E, RAC1, RELB, OAZ2, ZBED1, NDE1, ZNF623, OSCAR, CEP43, HPCAL1, TRIOBP, FAM185A, LRRFIP1, ATP11A, IL13RA1, SPATA20, STARD3,
CENPI, HCLS1, LIMK1, VSIR, HLA-B, ZBTB7B, MT-CYB, MED11, PACSIN2, PAK1, NACC2, ERMAP, CSNK1D, ENSG00000272980, PLAUR, TFEB, C6orf120, SLA, TUBGCP3, EFHD2, IGHV1-69D, IL6R, PLAGL1, CELF1, JUND,
SENP2, NADK, STX10, CEP85L, MSRA, ZXDC, KDM3B, BCKDK, ZBTB18, SIRPD, RBPJ, PIP5K1A, ATP6V0B, HK2, EVI5, MKNK1, TMEM11, PILRB, CPSF7, RAB5C, NPL, RNASEK, GTPBP2, AFF1, SLC25A29,
TOLLIP, IMPA2, MYO9B, CD37, MAP1S, GNB4, BICD2, CLEC1B, MAPKAP1, UBAP2L, EDEM2, ZNF20, NINJ1, GALNS, PYCARD, TMLHE, KIDINS220, HINFP, CCDC18, ADAR, ARHGEF2, FAR2, MAEA, RASGRP4, TIMP2,
THBS1, SWSAP1, COTL1, SMNDC1, CDC123, UBE2E1, FGL2, INO80E, PHF20L1, USP25, KDM7A, MPP1

Gene class: Blood expression cluster 7: Non-specific - Innate immune response
